# KLF9 (KLF transcription factor 9)

Organism: Homo sapiens
Source: ChEA3 tissue library, retina
Content: genes co-expressed with the factor in samples of this tissue

Co-expressed genes (300):
BCL6, CRYAB, SOD3, HSD11B1, IL20RA, ALOX15B, ST14, CHI3L1, LYPD3, AQP5, EDN3, MT1A, PERP, DIRAS3, APOD, IGHV4-55, HCAR2, CLCA2, CCL21, KRT5, PLA2G2A, IL1RN, KRT24, PLPP1, MMP10,
COL17A1, TGM1, BFSP1, KLF5, CRYBB2, CHI3L2, LAD1, CRYBA2, CSTA, GJB2, CRYBA1, TACSTD2, IGHV1-58, CRYBA4, HCAR3, MYOC, ANGPTL7, GPR15LG, RSPO4, ITM2B, HSPA2, CRYGS, UPK1B, GALNT3, KRT12,
MIP, AQP7P5, CALML3, S100A14, CRYBB1, GNA15, KIAA0040, SIGLEC1, EMP1, BFSP2, SERPING1, ADH7, PRX, DEFB1, CRYBB3, CBLC, RARRES1, ETNPPL, LYVE1, EHF, GJA8, CALML5, SCEL, GJA3, VIT,
S100A9, ABCA8, DSG3, TMEM100, TMEM114, MMP3, LGALS7, KRT16P4, FOXC1, GJB6, KRT14, AL031664.1, KERA, CEACAM4, DSC3, APOBEC3A, SAA1, CXCL14, DMRTA2, HGD, CLCA4, IRF6, LGSN, IVL, MUC21,
HPGD, F13A1, BOC, KRTDAP, CEACAM6, CFB, LGALS7B, DSG1, SCNN1A, ESRP1, IFITM3, GBP2, SDR16C5, PLVAP, TMPRSS11D, RASSF5, OVOL1, MARCO, IL20RB, CEBPD, KRT13, RETREG1, KRT3, IFITM1, TNFSF13,
CLU, DSP, IL33, LIM2, CAPNS2, ITGB6, FAM3D, SERPINB1, LY6D, CLDN8, FKBP5, RBBP8NL, TP63, RP11-483E23.5, CEACAM5, OAT, CRNN, AC007742.3, ELOCP26, UPK3BL1, S100A2, CAMP, MT1X, OR7C1, CTC-518B2.8,
MYH14, RNASEH2CP1, SERPINB3, IGHV3-65, AEBP1, PLSCR4, SPRR3, FGFBP1, TRBJ1-4, PID1, C1orf116, TSC22D3, IGHV3OR16-8, SPRR2E, CRCT1, MPZL2, HCG22, SPRR1A, CRISPLD2, TSPAN1, SPRR1B, SPRR2A, KRT6A, HS3ST6, KRT6C,
DEFB4A, OR4A12P, MT1CP, TRAV8-4, ALDH3A1, VAV3, KRT6B, RP11-96J19.1, DEFB4B, FMOD, RP11-123G9.1, SPRR2D, SYT8, FMO2, RP11-597M17.2, KRT23, CXCL17, RP11-511B23.4, DUOXA1, VGLL1, GPHB5, TNS4, TRAV20, OR4A16, CRTAC1,
KRT16, MUC1, PHYHIP, FOXE3, LENEP, CH17-212P11.5, TNS1, PI3, KRT17, POU5F1P7, PITX2, TOB1, ERICH5, MSMB, FAM20A, AL365273.1, IL13RA1, BOLA3P2, CH507-152C13.3, EVPL, CRYGB, GJB5, CLDN17, TGFBR3, KRT27,
MYH11, ZNF750, NAMPT, RAB28P3, PPL, CSF3, SCARA5, TRAV28, FCN3, PRYP4, OPTC, CRYGD, SLC34A2, SYNPO2, SPATA20P1, VCAM1, IRF4, BICDL2, CTSB, RP11-380D15.2, RP11-147B8.3, LSP1, IGIP, JAG1, ZBTB4,
XKRYP3, EDNRB, EGLN3, SIGLEC7, CERS3, UGT1A3, CNFN, ITPKC, TC2N, SLC6A14, AQP3, DCN, ISLR, MLANA, RGS5, MFSD6, RPS23P8, SAA2, IRAG1, LEPR, SCP2, SLC13A4, MOB1AP1, IGHV1-45, OTOP2,
JUNB, ELANE, TMPRSS4, ARL8B, LCTL, PRELP, GSN, TNXB, EMILIN2, TMEM273, AMPD3, SLURP1, TMT1A, YWHAEP7, PURA, DES, SSPN, MFSD6L, SLPI, PTK6, DUSP1, HSPB2, HTR2A, TCEA3, TRIM29
